Gene list: SEMA4A
Species: Homo sapiens
Database: Enrichr library Enrichr Submissions TF-Gene Coocurrence
Set type: genes that most often occur with a transcription factor in gene lists submitted by users
Resource: http://amp.pharm.mssm.edu/Enrichr

Genes (299):
ABCA1 ACSL1 ACTN1 ADAM8 ADM AHNAK AIF1 ALCAM ALDH2 ALOX5AP ANPEP ANXA1 ANXA2 ANXA3 APOE ARL4C ASS1 ATF3 ATP1B1 AURKB BASP1 BCL3 BCL6 BHLHE40 BLNK
BTG1 BTG2 C3 CA2 CACNA1A CAPG CCL2 CCL5 CCN2 CCND2 CD14 CD274 CD38 CD44 CD48 CD74 CD82 CD83 CD9 CDH1 CDKN1A CEBPA CEBPB CEBPD CELSR1
CITED2 CKB CLEC7A CLU CORO1A COTL1 CRIP1 CSF1R CSF2RB CSRNP1 CSTB CTDSP2 CTSC CTSD CTSH CTSS CTSZ CXCL10 CXCL16 CXCL2 CXCR4 CYBB CYFIP2 DBP DDIT4
DDR2 DGAT2 DHRS3 DLC1 DNPEP DPYSL2 DRAM1 DUSP1 DUSP5 DUSP6 EFHD2 EGR1 EGR2 EMP1 ENC1 ENPP2 EPHX1 ERRFI1 FADS1 FANCA FCER1G FCGR2B FCGRT FGL2 FGR
FOS FOSL2 FSCN1 FTH1 FYB1 G0S2 GADD45B GADD45G GAS7 GBP2 GBP4 GCA GDF15 GLIPR2 GLRX GLUL GPX3 GRINA GRN GSN HCK HECA HHAT HMOX1 HOOK1
HOOK2 HOOK3 ICAM1 ID1 ID2 ID3 IER3 IFI30 IFIT2 IFIT3 IFITM1 IFITM2 IFITM3 IGFBP4 IL10RA IL1B IL1RN IRF1 IRF5 IRF7 IRF8 ISG15 ISG20 ITGAL ITGAM
ITGB2 ITGB7 ITM2C JUN JUNB KIF21B KLF2 KLF4 KLF6 LAPTM5 LCN2 LCP1 LGALS1 LGALS3 LGALS3BP LGMN LITAF LMNA LRIG1 LSP1 LY6E LY86 LYN MAFB MAP3K8
MARCKSL1 MGLL MGST1 MLF2 MMP9 MRTFA MXD1 MYC MYO1F NAMPT NAPSA NCF2 NCF4 NCOA3 NDRG1 NFIL3 NFKBIA NFKBIZ NIBAN1 NOTCH1 NR4A1 NUPR1 OAS2 OASL PCDHB16
PDE4B PDPK1 PFKFB3 PHLDA1 PIM1 PKN1 PLA2G7 PLAC8 PLAUR PLBD1 PLEK PLTP PLXNC1 PPP1R15A PRDM1 PRG2 PRKCB PRKCD PRKCSH PRNP PRXL2A PSAP PSMB8 PSMB9 PTAFR
PTGER4 PTGS2 PTP4A3 PTPN6 PTPRE PXDN PYGL RAC2 RASGRP1 RASSF2 RBM47 RGS2 RHOB RIPOR2 RSAD2 S100A10 S100A11 S100A4 S100A6 S100A8 S100A9 SAMD9L SAT1 SELENBP1 SELENOP
SELL SELPLG SEMA4D SERPINB8 SGK1 SGK3 SIRPA SLA SLAMF7 SLC11A1 SLC15A3 SLC16A3 SLC2A1 SLC2A3 SLC40A1 SLC43A2 SLC7A11 SLC7A5 SLPI SMIM29 SOAT2 SOCS3 SORL1 SPP1 SRGN
STAT1 STAT4 SULF2 TAP1 TGFBI TGM2 THBS1 TINAGL1 TLR2 TNFAIP2 TNFAIP3 TNFRSF1B TRAF3 TRIB1 TSC22D3 TXNIP TYROBP UPP1 VCAN VEGFA VIM VSIG2 ZFP36 ZFP36L1
